Organism: Homo sapiens
Source: Enrichr library PFOCR Pathways 2023
Set type: genes read from a pathway figure of a published paper
Resource: https://pfocr.wikipathways.org/

Genes (35):
- BTK (Bruton tyrosine kinase)
- CBL (Cbl proto-oncogene)
- CBLB (Cbl proto-oncogene B)
- CD40 (CD40 molecule)
- CTSB (cathepsin B)
- CTSS (cathepsin S)
- GRB2 (growth factor receptor bound protein 2)
- GSK3B (glycogen synthase kinase 3 beta)
- H2-OB
- HLA-DOB (major histocompatibility complex, class II, DO beta)
- IFNAR2 (interferon alpha and beta receptor subunit 2)
- IKBKE (inhibitor of nuclear factor kappa B kinase subunit epsilon)
- IRF7 (interferon regulatory factor 7)
- ITK (IL2 inducible T cell kinase)
- LAT (linker for activation of T cells)
- LCP2 (lymphocyte cytosolic protein 2)
- LYN (LYN proto-oncogene, Src family tyrosine kinase)
- MAP2K3 (mitogen-activated protein kinase kinase 3)
- MAPK10 (mitogen-activated protein kinase 10)
- MYD88 (MYD88 innate immune signal transduction adaptor)
- NCF2 (neutrophil cytosolic factor 2)
- NCK1 (NCK adaptor protein 1)
- NRAS (NRAS proto-oncogene, GTPase)
- PLCG1 (phospholipase C gamma 1)
- PTK2B (protein tyrosine kinase 2 beta)
- RAC1 (Rac family small GTPase 1)
- RASGRP1 (RAS guanyl releasing protein 1)
- SYK (spleen associated tyrosine kinase)
- TICAM2 (TIR domain containing adaptor molecule 2)
- TLR4 (toll like receptor 4)
- TLR6 (toll like receptor 6)
- TNF (tumor necrosis factor)
- TXK (TXK tyrosine kinase)
- VAV1 (vav guanine nucleotide exchange factor 1)
- XCL1 (X-C motif chemokine ligand 1)

Gene set: PMC3461241 F3
Study: PMC3461241
